# Limb dystonia

Organism: Homo sapiens
Source: Enrichr library Rare Diseases GeneRIF Gene Lists
Set type: genes associated with a disease
Resource: https://www.ncbi.nlm.nih.gov/gene/about-generif

Genes (228):
ABCB1 ABCD1 ACTB ADAR ADCY5 AFG3L2 ALS2 ANK2 ANO3 ANPEP APOE APTX ARFGEF2 ARSG ARX ATAD3A ATAD3B ATAD3C ATCAY ATM ATP13A2 ATP1A1 ATP1A2 ATP1A3 ATP2C1
ATP6V0C ATP7B ATXN1 ATXN2 ATXN3 ATXN7 ATXN8 BCAP31 BDNF BMP4 BSCL2 C19orf12 C9orf72 CA8 CACNA1A CACNA1B CAMTA2 CASK CAV1 CDKL5 CHRNA4 CHRNB2 CIZ1 CLCN1 COL6A2
COL6A3 COMT COPS4 COQ8A COX18 COX20 CP CSF1R CYP27A1 CYP2D6 CYP2U1 DCAF17 DCTN1 DDC DLAT DMD DNAJC12 DNM1L DRD1 DRD2 DRD3 DRD5 DSC3 DST DYT13
DYT17 DYT21 DYT7 ECHS1 ECM1 EIF2AK2 EIF2S1 EIF4G1 ENO2 FA2H FH FITM2 FOS FOXG1 FTL GABRA1 GABRB3 GABRG2 GAMT GBA1 GCDH GCH1 GCHFR GLUD1 GNAL
GNAO1 GRIK5 HCFC1 HGS HIBCH HLA-A HLA-B HLA-DQA1 HLA-DQB1 HLA-DRB1 HPCA HPRT1 HSPA8 HTR2A HTR2C HTT JPH3 KCTD17 KIF1C KLHL14 KMT2B KRT10 L2HGDH LRRK2 MAPT
MECP2 MECR MED20 MT-ATP6 MT-ND1 MT-ND3 MT-ND6 MT-TW NALCN NIPA1 NKPD1 NKX2-1 NPY OGT OPA1 OPA3 PANK2 PARK7 PCBD1 PDE10A PDHA1 PINK1 PLA2G6 PLEKHG2 PLP1
PNKD PNKP POC1B POLG POMT1 PPP1CA PRKCG PRKN PRKRA PRNP PRRT2 PSEN1 PTGS1 PTS QDPR RARB RARS2 RASD2 RELN SCN1A SCN8A SERAC1 SGCE SGCZ SLC16A2
SLC18A2 SLC19A3 SLC20A2 SLC25A15 SLC2A1 SLC30A10 SLC39A14 SLC39A8 SLC6A3 SLC6A4 SLC6A8 SLC9A6 SMPD1 SNCA SOX2 SPG7 SPR SQSTM1 STAM SUCLA2 SUCLG1 SURF1 SYNE1 SYNE2 SYNE3
SYNJ1 TACO1 TAF1 TBCD TBP TGM6 TH THAP1 TIMM10 TIMM8A TIMM9 TOR1A TOR1AIP1 TOR1AIP2 TOR1B TOR2A TPI1 TPK1 TRAK1 TUBB TUBB4A TUBB6 UBA5 UFM1 UQCRQ
VAC14 VPS16 WDR45
